Organism: Homo sapiens
Source: miEAA, miRTarBase mature

microRNAs (35):
- hsa-miR-6861-5p
- hsa-miR-6515-5p
- hsa-miR-4478
- hsa-miR-555
- hsa-miR-339-5p
- hsa-miR-485-5p
- hsa-miR-6851-5p
- hsa-miR-6796-3p
- hsa-miR-208a-3p
- hsa-miR-208b-3p
- hsa-miR-331-3p
- hsa-miR-1231
- hsa-miR-23b-5p
- hsa-miR-4533
- hsa-miR-6806-3p
- hsa-miR-759
- hsa-miR-875-3p
- hsa-miR-6783-3p
- hsa-miR-23a-5p
- hsa-miR-6128
- hsa-miR-3689d
- hsa-miR-3202
- hsa-miR-6758-5p
- hsa-miR-6884-5p
- hsa-miR-3928-5p
- hsa-miR-24-3p
- hsa-miR-186-5p
- hsa-miR-3929
- hsa-miR-6134
- hsa-miR-571
- hsa-miR-6856-5p
- hsa-miR-6881-5p
- hsa-miR-6776-5p
- hsa-miR-1343-3p
- hsa-miR-1299

microRNA set: AMBRA1
